microRNA set: protein K27-linked deubiquitination (GO:1990167)
Species: Homo sapiens
Database: miEAA, GO Annotations indirect mature

microRNAs (298):
hsa-miR-4659a-3p, hsa-miR-374c-5p, hsa-miR-4711-3p, hsa-miR-1271-3p, hsa-miR-6741-5p, hsa-miR-6516-3p, hsa-miR-383-5p, hsa-miR-513b-3p, hsa-miR-3674, hsa-miR-548ak, hsa-miR-140-5p, hsa-miR-4773, hsa-miR-3678-3p, hsa-miR-320d, hsa-miR-302e, hsa-miR-92a-3p, hsa-miR-548c-3p, hsa-miR-3671, hsa-miR-3927-3p, hsa-miR-105-5p, hsa-miR-9-3p, hsa-miR-320c, hsa-miR-10a-5p, hsa-miR-6875-3p, hsa-miR-1298-3p,
hsa-miR-6733-3p, hsa-miR-6771-3p, hsa-miR-26b-5p, hsa-miR-559, hsa-miR-3658, hsa-miR-4732-3p, hsa-miR-4668-3p, hsa-miR-32-5p, hsa-miR-1299, hsa-miR-6838-5p, hsa-miR-548bb-5p, hsa-miR-4760-5p, hsa-miR-6831-5p, hsa-miR-513b-5p, hsa-miR-125b-2-3p, hsa-miR-424-5p, hsa-miR-548aq-5p, hsa-miR-2115-3p, hsa-miR-4716-5p, hsa-miR-150-5p, hsa-miR-520g-3p, hsa-miR-3614-3p, hsa-miR-197-3p, hsa-miR-661, hsa-miR-16-5p,
hsa-miR-1303, hsa-miR-127-5p, hsa-miR-520d-3p, hsa-miR-548av-5p, hsa-miR-888-5p, hsa-miR-497-5p, hsa-miR-298, hsa-miR-4668-5p, hsa-miR-2116-3p, hsa-miR-4671-3p, hsa-miR-374a-5p, hsa-miR-875-3p, hsa-miR-8073, hsa-miR-670-5p, hsa-miR-1255b-2-3p, hsa-miR-20a-5p, hsa-miR-643, hsa-miR-192-5p, hsa-miR-548a-5p, hsa-miR-144-3p, hsa-miR-3160-5p, hsa-miR-1323, hsa-miR-4680-3p, hsa-miR-1294, hsa-miR-8086,
hsa-miR-550a-3p, hsa-miR-548o-5p, hsa-miR-92a-2-5p, hsa-miR-20b-5p, hsa-miR-4781-3p, hsa-miR-222-3p, hsa-miR-17-5p, hsa-miR-576-5p, hsa-miR-6742-5p, hsa-let-7e-5p, hsa-miR-548as-5p, hsa-miR-8054, hsa-miR-548o-3p, hsa-miR-607, hsa-miR-4493, hsa-miR-550b-2-5p, hsa-miR-548i, hsa-miR-33a-3p, hsa-miR-545-3p, hsa-miR-6134, hsa-miR-548am-5p, hsa-miR-4319, hsa-miR-195-5p, hsa-miR-6839-5p, hsa-miR-4460,
hsa-miR-4457, hsa-miR-302a-3p, hsa-miR-4435, hsa-miR-142-3p, hsa-miR-619-5p, hsa-miR-379-3p, hsa-miR-373-3p, hsa-miR-196b-5p, hsa-miR-548ar-5p, hsa-miR-1237-3p, hsa-miR-449c-3p, hsa-miR-4429, hsa-miR-20a-3p, hsa-miR-4768-3p, hsa-miR-218-2-3p, hsa-miR-4786-5p, hsa-miR-548j-5p, hsa-miR-8069, hsa-miR-454-3p, hsa-miR-655-3p, hsa-miR-516b-5p, hsa-miR-216a-5p, hsa-miR-550a-3-5p, hsa-miR-548s, hsa-miR-196a-5p,
hsa-miR-6506-5p, hsa-miR-4263, hsa-miR-877-5p, hsa-miR-4458, hsa-miR-550a-5p, hsa-miR-520e-3p, hsa-miR-21-5p, hsa-miR-4732-5p, hsa-miR-92b-3p, hsa-miR-15b-5p, hsa-miR-6818-5p, hsa-miR-548e-5p, hsa-miR-548ay-5p, hsa-miR-3692-5p, hsa-miR-4729, hsa-miR-93-5p, hsa-miR-6804-5p, hsa-miR-6507-3p, hsa-miR-194-5p, hsa-miR-2392, hsa-miR-369-3p, hsa-miR-15a-5p, hsa-miR-193b-5p, hsa-miR-5589-5p, hsa-miR-548ad-5p,
hsa-miR-4650-3p, hsa-miR-4701-5p, hsa-miR-8061, hsa-miR-221-5p, hsa-miR-6866-5p, hsa-miR-202-3p, hsa-miR-520c-3p, hsa-miR-3126-3p, hsa-miR-4794, hsa-miR-627-5p, hsa-miR-98-5p, hsa-miR-4310, hsa-miR-1283, hsa-miR-4433a-3p, hsa-miR-6864-3p, hsa-miR-5089-5p, hsa-miR-3691-3p, hsa-miR-6128, hsa-miR-6832-5p, hsa-miR-7151-3p, hsa-miR-512-3p, hsa-let-7i-5p, hsa-miR-4803, hsa-miR-520a-3p, hsa-miR-4782-5p,
hsa-miR-5692c, hsa-miR-302b-3p, hsa-miR-4316, hsa-miR-3928-5p, hsa-miR-519d-3p, hsa-miR-676-5p, hsa-miR-3170, hsa-miR-412-3p, hsa-miR-3606-5p, hsa-miR-583, hsa-miR-548au-5p, hsa-miR-769-5p, hsa-let-7b-5p, hsa-miR-6882-5p, hsa-miR-541-5p, hsa-miR-106b-5p, hsa-miR-6073, hsa-miR-520b-3p, hsa-miR-4749-3p, hsa-miR-5582-3p, hsa-miR-125a-5p, hsa-miR-4650-5p, hsa-miR-4735-5p, hsa-miR-3148, hsa-let-7g-5p,
hsa-let-7a-5p, hsa-miR-130b-3p, hsa-miR-301a-3p, hsa-miR-548w, hsa-miR-130a-3p, hsa-miR-3120-3p, hsa-miR-551b-5p, hsa-miR-924, hsa-miR-548c-5p, hsa-miR-4772-5p, hsa-miR-1193, hsa-miR-548b-5p, hsa-miR-548l, hsa-miR-4312, hsa-miR-4727-3p, hsa-miR-30b-5p, hsa-miR-520f-3p, hsa-miR-548ap-5p, hsa-miR-203b-5p, hsa-miR-3116, hsa-miR-5692b, hsa-miR-302c-3p, hsa-miR-520h, hsa-miR-526b-3p, hsa-miR-200c-5p,
hsa-miR-4455, hsa-miR-149-5p, hsa-miR-548ab, hsa-miR-320b, hsa-miR-132-3p, hsa-miR-181a-2-3p, hsa-miR-3973, hsa-miR-548y, hsa-miR-181a-5p, hsa-miR-3672, hsa-miR-6849-3p, hsa-miR-6516-5p, hsa-miR-498-5p, hsa-miR-6077, hsa-miR-548ae-5p, hsa-miR-3187-3p, hsa-miR-7157-5p, hsa-miR-24-3p, hsa-miR-588, hsa-miR-3145-3p, hsa-miR-6770-5p, hsa-miR-129-5p, hsa-miR-186-3p, hsa-let-7c-5p, hsa-miR-4713-5p,
hsa-miR-6078, hsa-miR-4764-5p, hsa-miR-6806-3p, hsa-miR-1207-3p, hsa-miR-5584-5p, hsa-miR-221-3p, hsa-miR-624-3p, hsa-miR-3149, hsa-miR-3666, hsa-miR-7161-3p, hsa-let-7f-5p, hsa-miR-7853-5p, hsa-miR-106a-5p, hsa-miR-548d-5p, hsa-miR-7-5p, hsa-miR-324-5p, hsa-miR-6718-5p, hsa-miR-302d-3p, hsa-miR-374b-5p, hsa-miR-3156-5p, hsa-miR-5706, hsa-miR-301b-3p, hsa-miR-3974, hsa-miR-4728-3p, hsa-miR-4438,
hsa-miR-664a-5p, hsa-miR-548h-5p, hsa-miR-320a-3p, hsa-miR-212-3p, hsa-miR-548k, hsa-miR-4311, hsa-miR-6754-3p, hsa-miR-6776-5p, hsa-miR-4295, hsa-miR-4500, hsa-miR-372-3p, hsa-miR-125b-5p, hsa-miR-378j, hsa-miR-6855-5p, hsa-miR-103a-3p, hsa-miR-411-3p, hsa-miR-1273h-3p, hsa-miR-532-3p, hsa-miR-361-5p, hsa-miR-4659b-3p, hsa-miR-4731-5p, hsa-miR-34a-5p, hsa-let-7d-5p
